# leak channel activity

Organism: Gallus gallus
Source: Gene Ontology annotations
Aspect: molecular function
Evidence codes: IEA electronic annotation

Enables the transport of a solute across a membrane via a narrow pore channel that is open even in an unstimulated or 'resting' state.

Genes annotated directly (3):
- PANX1 (pannexin 1): enables, IEA
- RHAG (Rh associated glycoprotein): enables, IEA
- SLC7A11 (solute carrier family 7 member 11): enables, IEA

Further genes annotated to more specific terms (14):
- KCNK3 (potassium two pore domain channel subfamily K member 3)
- KCNK18 (potassium two pore domain channel subfamily K member 18)
- KCNK17 (potassium two pore domain channel subfamily K member 17)
- KCNK5 (potassium two pore domain channel subfamily K member 5)
- KCNK7 (potassium two pore domain channel subfamily K member 7)
- KCNK10 (potassium two pore domain channel subfamily K member 10)
- KCNK2 (potassium two pore domain channel subfamily K member 2)
- KCNK13 (potassium two pore domain channel subfamily K member 13)
- TMEM175 (transmembrane protein 175)
- KCNK9 (potassium two pore domain channel subfamily K member 9)
- KCNK4 (potassium channel, subfamily K, member 4)
- KCNK12 (potassium two pore domain channel subfamily K member 12)
- KCNK16 (potassium two pore domain channel subfamily K member 16)
- KCNK15 (potassium two pore domain channel subfamily K member 15)

Identifier: GO:0022840
Parent terms: is a narrow pore channel activity
Child terms with annotated genes: potassium ion leak channel activity (14)
